Organism: Homo sapiens
Source: Harmonizome dataset Biocarta Pathways
Set type: pathway
Association: protein-pathway associations from curated pathways
Measurement: association by literature curation

Genes (18):
- CASP1 (caspase 1)
- CASP10 (caspase 10)
- CASP2 (caspase 2)
- CASP3 (caspase 3)
- CASP4 (caspase 4)
- CASP5 (caspase 5)
- CASP6 (caspase 6)
- CASP7 (caspase 7)
- CASP8 (caspase 8)
- CASP9 (caspase 9)
- EIF3A (eukaryotic translation initiation factor 3 subunit A)
- EIF4A1 (eukaryotic translation initiation factor 4A1)
- EIF4E (eukaryotic translation initiation factor 4E)
- EIF4G1 (eukaryotic translation initiation factor 4 gamma 1)
- EIF4G2 (eukaryotic translation initiation factor 4 gamma 2)
- EIF4G3 (eukaryotic translation initiation factor 4 gamma 3)
- PTBP1 (polypyrimidine tract binding protein 1)
- PTBP2 (polypyrimidine tract binding protein 2)

Set: internal ribosome entry pathway
Link: http://cgap.nci.nih.gov/Pathways/BioCarta/h_iresPathway
